WNT10A (Homo sapiens): relations recorded in curated interaction databases

WNT10A interacts with AFM (IntAct) [PMID 26902720]; ARMC8 (BioGRID) [PMID 33961781]; CANX (BioGRID) [PMID 33961781]; CHRNA5 (BioGRID) [PMID 33961781]; COL6A1 (BioGRID) [PMID 33961781]; COL6A2 (BioGRID) [PMID 33961781]; CRELD2 (BioGRID) [PMID 33961781]; DNAJC3 (BioGRID) [PMID 33961781]; EWSR1 (BioGRID) [PMID 24999758]; GID4 (BioGRID) [PMID 33961781]; GID8 (BioGRID) [PMID 33961781]; HNF1A (BioGRID) [PMID 33961781]; HSPA5 (BioGRID) [PMID 33961781]; LDLR (BioGRID) [PMID 33961781]; LRP5 (BioGRID) [PMID 33961781]; LTBP3 (BioGRID) [PMID 33961781]; MAEA (BioGRID) [PMID 33961781]; MANBA (BioGRID) [PMID 33961781]; MKLN1 (BioGRID) [PMID 33961781]; NOTCH1 (BioGRID) [PMID 33961781]; NOTCH2 (BioGRID) [PMID 33961781]; PASK (BioGRID) [PMID 33961781]; PPP2CA (BioGRID) [PMID 33961781]; PRPS1 (BioGRID) [PMID 33961781]; RANBP10 (BioGRID) [PMID 33961781].
WNT10A interacts with RANBP9 (BioGRID) [PMID 33961781]; RMND5A (BioGRID) [PMID 33961781]; RMND5B (BioGRID) [PMID 33961781]; SORT1 (BioGRID) [PMID 33961781]; TIMP2 (BioGRID) [PMID 33961781]; UBR1 (BioGRID) [PMID 33961781]; UBR2 (BioGRID) [PMID 33961781]; WDR26 (BioGRID) [PMID 33961781]; WNT16 (BioGRID) [PMID 33961781]; YPEL5 (BioGRID) [PMID 33961781]; ZMYND19 (BioGRID) [PMID 33961781].